# positive regulation of endothelial cell proliferation

Organism: Mus musculus
Source: Gene Ontology annotations
Aspect: biological process
Evidence codes: IBA biological aspect of ancestor; IDA direct assay; IEA electronic annotation; IGI genetic interaction; IMP mutant phenotype; ISO sequence orthology; ISS sequence or structural similarity

Any process that activates or increases the rate or extent of endothelial cell proliferation.

Genes annotated directly (35):
- Acvrl1 (activin A receptor, type II-like 1): involved in, IDA PMID:20406889
- Ang (angiogenin, ribonuclease, RNase A family, 5): involved in, ISS; ISO
- Bmp4 (bone morphogenetic protein 4): involved in, IDA PMID:20406889
- Bmp6 (bone morphogenetic protein 6): involved in, IDA PMID:20406889
- Cav2 (caveolin 2): acts upstream of or within, IGI with Tgfbr1 (positively regulates endothelial cell proliferation) PMID:21832243
- Ccl11 (C-C motif chemokine ligand 11): involved in, IEA
- Ccl2 (C-C motif chemokine ligand 2): involved in, ISO; IEA
- Ccr3 (C-C motif chemokine receptor 3): involved in, IMP PMID:19525930
- Cyba (cytochrome b-245, alpha polypeptide): involved in, ISO; IEA
- Dysf (dysferlin): acts upstream of or within, IMP PMID:20724702
- Egfl7 (EGF-like domain 7): acts upstream of or within, ISO
- Emc10 (ER membrane protein complex subunit 10): involved in, IDA PMID:28931551; ISO
- Fgf2 (fibroblast growth factor 2): acts upstream of or within, IDA (positively regulates endothelial cell proliferation) PMID:16291864 | involved in, IEA; ISO
- Fgfr3 (fibroblast growth factor receptor 3): acts upstream of or within, IMP (positively regulates endothelial cell proliferation) PMID:16291864
- Gdf2 (growth differentiation factor 2): involved in, IDA PMID:20406889; IBA; IEA; ISO
- Htr2b (5-hydroxytryptamine (serotonin) receptor 2B): involved in, IMP PMID:19308295; IEA; ISO
- Il10 (interleukin 10): involved in, IGI with Tnf PMID:26808574
- Jun (Jun proto-oncogene, AP-1 transcription factor subunit): acts upstream of or within, IMP PMID:16847049
- Kdr (kinase insert domain protein receptor): involved in, ISS; ISO; IEA
- Lrg1 (leucine-rich alpha-2-glycoprotein 1): acts upstream of, ISO | acts upstream of or within, IMP PMID:23868260
- Mydgf (myeloid derived growth factor): involved in, IDA PMID:25581518; IBA; IEA; ISO
- Nf1 (neurofibromin 1): acts upstream of or within, IGI with Pdgfb (positively regulates endothelial cell proliferation) PMID:16644864
- Nrarp (Notch-regulated ankyrin repeat protein): acts upstream of or within, IMP (positively regulates endothelial cell proliferation) PMID:19154719
- Pdcl3 (phosducin-like 3): acts upstream of or within, ISO
- Pdgfb (platelet derived growth factor subunit B): acts upstream of or within, IGI with Nf1 (positively regulates endothelial cell proliferation) PMID:16644864 | involved in, ISO
- Pold4 (polymerase (DNA-directed), delta 4): acts upstream of or within, IMP PMID:15608665
- Ppp1r16b (protein phosphatase 1, regulatory subunit 16B): involved in, IEA
- Prkca (protein kinase C, alpha): involved in, ISS; ISO
- Prox1 (prospero homeobox 1): acts upstream of, ISO
- Rictor (RPTOR independent companion of MTOR, complex 2): involved in, ISO; IEA
- Sema5a (sema domain, seven thrombospondin repeats (type 1 and type 1-like), transmembrane domain (TM) and short cytoplasmic domain, (semaphorin) 5A): involved in, IDA PMID:19850054
- Tgfbr1 (transforming growth factor, beta receptor I): involved in, ISS
- Vash2 (vasohibin 2): acts upstream of or within, ISO PMID:19204325
- Vegfa (vascular endothelial growth factor A): acts upstream of or within, IDA (positively regulates endothelial cell proliferation) PMID:1592003; IDA PMID:9446618; ISO PMID:12714610 | involved in, IEA; ISO
- Zfp580 (zinc finger protein 580): involved in, ISS; ISO

Genes annotated directly: involved in, ISO (20):
- Adora2b (adenosine A2b receptor)
- Ang2 (angiogenin, ribonuclease A family, member 2)
- Ang3 (angiogenin, ribonuclease A family, member 3)
- Ang4 (angiogenin, ribonuclease A family, member 4)
- Ang5 (angiogenin, ribonuclease A family, member 5)
- Ang6 (angiogenin, ribonuclease A family, member 6)
- Arg1 (arginase, liver)
- Cav1 (caveolin 1, caveolae protein)
- Ccl26 (C-C motif chemokine ligand 26)
- Cxcl12 (C-X-C motif chemokine ligand 12)
- F3 (coagulation factor III, tissue factor)
- Hspg2 (perlecan (heparan sulfate proteoglycan 2))
- Mtor (mechanistic target of rapamycin kinase)
- Nras (Nras proto-oncogene, GTPase)
- Pgf (placental growth factor)
- Pik3cd (phosphatidylinositol-4,5-bisphosphate 3-kinase catalytic subunit delta)
- Rptor (regulatory associated protein of MTOR, complex 1)
- Vegfb (vascular endothelial growth factor B)
- Vip (vasoactive intestinal polypeptide)
- Wnt2 (WNT family member 2)

Genes annotated directly: involved in, ISS; IEA; ISO (6):
Scg2, Pdcd6, Ecm1, Aggf1, Akt1, Prkd2

Genes annotated directly: involved in, IEA; ISO (15):
Akt3 Ccl24 Cdh13 Egf Egr3 Flt4 Hmgb2 Itgb3 Nr4a1 Plxnb3 Prkd1 Sirt1 Stat5a Thbs4 Wnt5a

Further genes annotated to more specific terms (25):
Ghsr, Plcg1, Mdk, Fgfr1, Igf1, Fgfbp1, Igf2, Adam17, Gata2, Pdpk1, Apln, Jcad, Sirt6, Itga4, Hmox1, Sp1, Agtr1b, Hmgb1, Stat3, Aplnr, Apela, Agtr1a, Ghrl, Nus1, Dicer1

Identifier: GO:0001938
Synonyms: up regulation of endothelial cell proliferation; up-regulation of endothelial cell proliferation; upregulation of endothelial cell proliferation
Parent terms: is a regulation of endothelial cell proliferation; is a positive regulation of epithelial cell proliferation
Regulates: positively regulates endothelial cell proliferation
Child terms with annotated genes: positive regulation of blood vessel endothelial cell proliferation involved in sprouting angiogenesis (11); positive regulation of vascular endothelial cell proliferation (18)
